Human adenovirus 11+34 E3 gp19 kDa protein (gene: E3)
Homo sapiens, Enrichr library Virus-Host PPI P-HIPSTer 2020

Set type: human proteins that interact, or are predicted to interact, with a virus or viral protein
Resource: http://phipster.org/

Genes (30):
- KIR3DS1 (killer cell immunoglobulin like receptor, three Ig domains and short cytoplasmic tail 1)
- PFAS (phosphoribosylformylglycinamidine synthase)
- SRC (SRC proto-oncogene, non-receptor tyrosine kinase)
- ESR1 (estrogen receptor 1)
- ITGA4 (integrin subunit alpha 4)
- TERF2 (telomeric repeat binding factor 2)
- SMAD3 (SMAD family member 3)
- VARS1 (valyl-tRNA synthetase 1)
- TP53 (tumor protein p53)
- VCAM1 (vascular cell adhesion molecule 1)
- LILRB1 (leukocyte immunoglobulin like receptor B1)
- CD8A (CD8 subunit alpha)
- FN1 (fibronectin 1)
- EZR (ezrin)
- EVL (Enah/Vasp-like)
- MEX3C (mex-3 RNA binding family member C)
- FASLG (Fas ligand)
- EP300 (EP300 lysine acetyltransferase)
- FMNL1 (formin like 1)
- TERF1 (telomeric repeat binding factor 1)
- B2M (beta-2-microglobulin)
- ARRB2 (arrestin beta 2)
- SRPK2 (SRSF protein kinase 2)
- GRB2 (growth factor receptor bound protein 2)
- LILRB2 (leukocyte immunoglobulin like receptor B2)
- STAT3 (signal transducer and activator of transcription 3)
- DIAPH1 (diaphanous related formin 1)
- STAT1 (signal transducer and activator of transcription 1)
- ARHGEF4 (Rho guanine nucleotide exchange factor 4)
- BAG3 (BAG cochaperone 3)
